HOXB4 (homeobox B4)
Homo sapiens, ChEA3 tissue library, pancreas

Content: genes co-expressed with the factor in samples of this tissue

Co-expressed genes (300):
HOXB5 HOXB3 HOXB6 HOXC4 HOXC6 RBM24 ATP8B3 HOXC8 SUPT5H CNTROB C1QTNF12 CCDC137 HOXC5 AKT2 SYCP2 CYB5R2 FIBCD1 MAP3K10 PTPN14 HOXB7 YBX2 ATAD3B HOXC10 HAPLN3 HDAC1P1
HOXC11 CEND1 UACA PUS1 PXN SYTL2 ADGRB2 HMX3 ESX1 DDX43 TMEM278 SAMD4B MAZ MFGE8 MAPK11 ZNF780B PRAME TBCD HERC4 NEU4 CGAS NXN CPAP DYRK1B KREMEN2
FOXO1B TIMM50 CCNP SGO2 TMEM44 CTC-471F3.5 BTNL9 PRR35 QTGAL RP11-126O22.1 PLEKHG2 PIF1 PHF14 HMX2 SLC9A2 GPIHBP1 ARHGAP29 KCNQ5 ASXL1 TCHP PELP1 GLIS1 RP1-302G2.5 PAX2 MED29
NFATC2IP KIF25 U2AF2 HOXC9 ANKRD13B CIMAP1D UNKL PAF1 LSG1 CENPF MCOLN2 AC013461.1 YIF1B CDK15 RP11-146E13.5 NHLRC4 TRIM6 TIMM44 TBX1 RPS6P8 LRFN1 SLFNL1 HOXB2 BARX1 CCDC88A
HOXC13 B4GALNT1 TSPAN5 PLCXD1 CIP2A SLC35F2 ROBO3 KNL1 RP11-55J15.2 OSBPL1A MIIP EML4 MAP3K14 U2SURP PIDD1 KHSRPP1 FAAP100 HOXC12 GJC1 NFIX MELK PSMC4 MYOZ3 TNNT1 RGS20
CYP4F29P MMP17 POLE KNOP1 ARHGAP11A KIF4A PIAS3 TPX2 ZNHIT6 SATB2 TPM2 SMC6 FBL NBPF20 VARS2 CD109 EPB41L2 AC009336.19 AKAP12 GATD1 KRI1 TRMT1 DDIAS H3P4 IGF2BP2
RP11-126O22.11 BRME1 FHL2 RP11-126O22.10 KIF23 DAZAP1 CENPI FBXO17 NDE1 WDR62 ZNF787 PRRT2 AL513122.1 CARD18 RNF216 MYBBP1A CORO6 ASS1P2 MICB RUMY2 PRICKLE3 FAM43B MUS81 SLC25A43 VAX1
MYBL1 CTD-2218K11.3 APC2 WBP1L RP11-126O22.2 PDCD11 PITX3 RIMS3 ELMOD1 HTR1B GAS2L3 CBL ARHGAP11B PTDSS2 RP11-126O22.8 MKI67 ZNF546 RP11-126O22.9 FSCN1 NOC2L CEP55 DPRXP4 SARS2 FBXO27 ATAD5
DCAF15 STK11 MIER2 TWIST2 BUB1B AC093838.4 OOEP AVPR2 TNFRSF1B VPS37B DLX2 DPY19L2P1 SEPTIN9 BRD9 SMC4 DLL3 CACNG7 SLC26A10P CCDC150 ARMC5 ANLN EVA1B NFKBIB NBPF8 RP11-126O22.7
KMT5C ZNF444 CDAN1 PRPF3 ABCC1 HOXD1 ECT2 GRHPR SBK3 TMEM120B RUMY4 VIM ANKRD20A11P TTYH3 FLVCR2 PABIR2 PRRT4 DBF4B CHEK1 FAAP24 PHLDA2 CCHCR1 MCM8 CDK11B HELLS
TCAM1P INHBB MAST2 ATF5 PPAN TONSL CTBP2 DHX34 CBX3 NETO2 ARHGEF39 RP11-320L11.2 TRIM28 PHRF1 MAMSTR GNG13 DDX51 GDF5 CABYR CTB-14A14.2 RPS16 KNTC1 HHIPL2 PRC1 CYP51A1P3
USP21 SMAD3 BUB1 AGAP7P GAREM2 DHX37 FAM43A ERCC6L CDC37 TAFAZZIN ETV5 BRAT1 RP11-834C11.12 SPAG5 DDX55 IL11RA PABPN1 AC007312.3 GTSE1 ADCK5 PRR22 EIF3B ANKRD24 TRIM59 RP11-145E5.5
